Organism: Homo sapiens
Source: Enrichr library Jensen COMPARTMENTS
Set type: proteins located in a subcellular compartment
Resource: http://compartments.jensenlab.org/

Genes (76):
AIFM1 AK2 ARL2 ARL2BP BLOC1S1 CAT CEP89 CHCHD10 CHCHD2 CHCHD4 CHCHD5 CHCHD7 CIAPIN1 CMC4 COA4 COA6 COA7 COX17 COX19 COX6B1 COX6B2 CPOX CYCS DIABLO DTYMK
FBXL4 FGR GATM GFER GGNBP1 GOLPH3 HAX1 HSD3B1 HSD3B2 HTRA2 LYN MICU1 MICU2 MYOC NDUFA8 NDUFB7 NDUFS1 NDUFS5 NLN NME4 OPA1 PANK2 PARK7 PINK1 PNPT1
PPOX PRELID1 PRELID2 PRELID3A PRELID3B REXO2 SDHAF3 SHMT2 SIRT5 SOD1 STAR STOML2 SUOX THEM4 THOP1 TIMM10 TIMM10B TIMM13 TIMM23 TIMM8A TIMM8B TIMM9 TRAP1 TRIAP1 TXNIP
UQCC2

Set: Mitochondrial intermembrane space
